15815727-Table3
Homo sapiens, Harmonizome dataset GeneSigDB Published Gene Signatures

Study: PMID:15815727
Link: http://genesigdb.org/genesigdb/signaturedetail.jsp?signatureId=15815727-Table3
Set type: PubMedID
Association: gene-PubMedID associations by PubMedID of publication reporting gene signature
Measurement: association by data aggregation

Genes (30):
ADGRE1 APEX1 CCL4 CD96 CHI3L2 CXCL8 DNAJB1 EEF1A1 EHBP1 FPR1 GAS2 HSPA8 IL6 IVNS1ABP LARS1 LYZ MEN1 MMRN1 MPO NREP NXF1 OSTC RPS6 RSL24D1 S100A8
SAT1 SEPTIN11 SRFBP1 SRGN YWHAZ
